Organism: Homo sapiens
Source: Rat Genome Database disease ontology annotations
Evidence codes: IAGP association of genotype and phenotype; ISO sequence orthology

Genes annotated directly (4):
- CNOT1 (CCR4-NOT transcription complex subunit 1): IAGP from ClinVar PMID:25741868
- GSN (gelsolin): ISO PMID:28755273
- SEMA6B (semaphorin 6B): IAGP from ClinVar PMID:31474318
- ZNF292 (zinc finger protein 292): IAGP from ClinVar

Disease: Preterm Intraventricular Hemorrhage
Identifier: DOID:9000895
Parent terms: is a Obstetric Labor Complications; is a Intraventricular Hemorrhage
